Structure: ectomesenchyme
Species: Danio rerio
Database: Alliance of Genome Resources curated wild-type expression
Description: Portion of tissue that develops from the cranial neural crest and which cells populate a series of pharyngeal arches from which develops the support skeleton of the jaw and gills.
Identifier: ZFA:0005771
Parent terms: is a anatomical entity; is a portion of tissue
Aspect: zebrafish anatomy

Genes expressed here (6):
- sox9a (SRY-box transcription factor 9a): (Pharyngula:Prim-5, RNA in situ) PMID:23410941; (Hatching:Long-pec, RNA in situ) PMID:29750247; 2 more
- fli1 (Fli-1 proto-oncogene, ETS transcription factor): (Segmentation:20-25 somites, RNA in situ) PMID:22589745
- dlx2a (distal-less homeobox 2a): (Pharyngula:Prim-5, RNA in situ) PMID:23410941; (Segmentation:14-19 somites, RNA in situ) PMID:22589745; 1 more
- crestin (crestin): (Pharyngula:Prim-5, RNA in situ) PMID:25607881
- hand2 (heart and neural crest derivatives expressed 2): (Pharyngula:Prim-25, RNA in situ) PMID:23410941
- fscn1a (fascin actin-bundling protein 1a): (Pharyngula:Prim-5, RNA in situ) PMID:25607881
